regulation of production of molecular mediator of immune response
Xenopus laevis, Gene Ontology annotations

Any process that modulates the frequency, rate, or extent of the production of molecular mediator of immune response.

Identifier: GO:0002700
Parent terms: is a regulation of immune effector process; is a regulation of gene expression
Regulates: regulates production of molecular mediator of immune response
Child terms with annotated genes: regulation of immunoglobulin production (6); positive regulation of production of molecular mediator of immune response (5)
Aspect: biological process
Evidence codes: IEA electronic annotation

Genes annotated directly (1):
- traf2.L (TNF receptor associated factor 2 L homeolog): acts upstream of or within, IEA

Further genes annotated to more specific terms (6):
slc15a4.L, kmt5b.L, tp53bp1.L, kmt5b.S, kmt5c.L, hmces.L
